Gene list: RPL5
Organism: Homo sapiens
Source: Harmonizome dataset Hub Proteins Protein-Protein Interactions
Set type: hub protein
Association: protein-hub protein associations from aggregated protein-protein interaction data
Measurement: association by data aggregation
ribosomal protein L5. Ribosomes, the organelles that catalyze protein synthesis, consist of a small 40S subunit and a large 60S subunit. Together these subunits are composed of 4 RNA species and approximately 80 structurally distinct proteins. This gene encodes a ribosomal protein that is a component of the 60S subunit. The protein belongs to the L18P family of ribosomal proteins. It is located in the cytoplasm. The protein binds 5S rRNA to form a stable complex called the 5S ribonucleoprotein particle (RNP), which is necessary for the transport of nonribosome-associated cytoplasmic 5S rRNA to the nucleolus for assembly into ribosomes. The protein interacts specifically with the beta subunit of casein kinase II. Variable expression of this gene in colorectal cancers compared to adjacent normal tissues has been observed, although no correlation between the level of expression and the severity of the disease has been found. This gene is co-transcribed with the small nucleolar RNA gene U21, which is located in its fifth intron. As is typical for genes encoding ribosomal proteins, there are multiple processed pseudogenes of this gene dispersed through the genome. [provided by RefSeq, Jul 2008] (NCBI Entrez Gene Database, 6125)
Link: http://www.ncbi.nlm.nih.gov/gene/6125

Genes (112):
ABCC8, ACSL5, ADH1A, AHSA1, AMFR, BTAF1, BUB1B, CD40LG, CDC16, CNOT3, CSNK2A1, CSNK2B, CYLD, CYP19A1, DCC, DHX15, DKC1, DNAJC2, DNAJC21, ECM1, EIF5A, ESF1, ESR1, FMR1, GABARAP,
GABARAPL1, GABARAPL2, GPT2, GRP, GTPBP4, HARS1, HMGB2, HSP90AB1, INO80, IPO13, IPO5, IPO7, JAG2, KCNH2, KDELR1, KPNB1, KRI1, LSG1, LSM2, MAP1LC3A, MAP3K14, MBD5, MDM2, MORF4L1, MRPL22,
MYO5A, NAA10, NABP1, NEDD8, NHP2, NIP7, NMD3, NOP2, NOP58, NPR1, NVL, PDCD11, PDCD4, PITX2, PLEKHB1, POLR1H, PPAN, PPM1D, PUM3, PUS1, PWP1, RASSF8, RB1, RPF1, RPF2,
RPH3AL, RPL11, RPL18A, RPL23, RPL23A, RPL5, RPN1, RPS23, RRP12, RRP1B, RRS1, SAE1, SCARF2, SETD2, SKIC3, SLC1A2, SLC2A4, SMC3, SPSB1, SYS1, TAF1, TEX10, TNIP1, TNPO1, TP53,
TRAPPC3, TRMT61A, UBP1, UPF2, UTP15, UTP23, VTA1, WDR12, XPO6, YWHAB, YWHAZ, ZNF410
